# RNA polymerase II, core complex

Organism: Sus scrofa
Source: Gene Ontology annotations
Aspect: cellular component
Evidence codes: IBA biological aspect of ancestor; IEA electronic annotation; ISS sequence or structural similarity

RNA polymerase II, one of three nuclear DNA-directed RNA polymerases found in all eukaryotes, is a multisubunit complex; typically it produces mRNAs, snoRNAs, and some of the snRNAs. Two large subunits comprise the most conserved portion including the catalytic site and share similarity with other eukaryotic and bacterial multisubunit RNA polymerases. The largest subunit of RNA polymerase II contains an essential carboxyl-terminal domain (CTD) composed of a variable number of heptapeptide repeats (YSPTSPS). The remainder of the complex is composed of smaller subunits (generally ten or more), some of which are also found in RNA polymerases I and III. Although the core is competent to mediate ribonucleic acid synthesis, it requires additional factors to select the appropriate template.

Genes annotated directly (4):
- F1SBB9: part of, IEA; IBA
- POLR2F (RNA polymerase II, I and III subunit F): part of, IEA; IBA
- POLR2I (RNA polymerase II subunit I): part of, ISS; IBA; IEA
- POLR2J (RNA polymerase II subunit J): part of, IEA; IBA

Genes annotated directly: part of, IBA; IEA (7):
- POLR2M (RNA polymerase II subunit M)
- POLR2B (RNA polymerase II subunit B)
- POLR2E (RNA polymerase II, I and III subunit E)
- POLR2G (RNA polymerase II subunit G)
- POLR2L (RNA polymerase II, I and III subunit L)
- POLR2K (RNA polymerase II, I and III subunit K)
- LOC100156985 (DNA-directed RNA polymerases I, II, and III subunit RPABC5 pseudogene)

Genes annotated directly: part of, IBA (4):
MYZAP, POLR2A, POLR2C, TUFT1

Identifier: GO:0005665
Synonyms: DNA-directed RNA polymerase II, core complex
Parent terms: is a nuclear DNA-directed RNA polymerase complex; part of RNA polymerase II, holoenzyme
